Curated Gene Ontology annotations of one organism (part 1 of 2)
Evidence codes: EXP inferred from experiment; IDA direct assay; IMP mutant phenotype; IPI physical interaction; ISS sequence or structural similarity; TAS traceable author statement

D-alanine biosynthetic process (biological process, GO:0030632)
- alaA (Glutamate-pyruvate aminotransferase AlaA): involved in, ISS

L-threonine metabolic process (biological process, GO:0006566)
- tdcF (Putative reactive intermediate deaminase TdcF): involved in, ISS

amino acid activation for nonribosomal peptide biosynthetic process (biological process, GO:0043041)
- entF (Enterobactin synthase component F): involved in, ISS

biological process involved in interaction with host (biological process, GO:0051701)
- ospC3 (Arginine ADP-riboxanase OspC3): involved in, TAS

biotin biosynthetic process (biological process, GO:0009102)
- fabI (Enoyl-[acyl-carrier-protein] reductase [NADH] FabI): involved in, ISS

cell division (biological process, GO:0051301)
- ftsX (Cell division protein FtsX): involved in, ISS

cell wall macromolecule biosynthetic process (biological process, GO:0044038)
- wecA (Undecaprenyl-phosphate alpha-N-acetylglucosaminyl 1-phosphate transferase): involved in, ISS

cell wall organization (biological process, GO:0071555)
- wecA: involved in, ISS

dephosphorylation (biological process, GO:0016311)
- yigB (Flavin mononucleotide phosphatase YigB): involved in, ISS
- yidA (Sugar phosphatase YidA): involved in, ISS

effector-mediated activation of host programmed cell death by symbiont (biological process, GO:0034055)
- ipaH7.8 (E3 ubiquitin-protein ligase ipaH7.8): involved in, IMP PMID:25246571
- ipaD (Invasin IpaD): involved in, IDA PMID:27068089

enterobactin biosynthetic process (biological process, GO:0009239)
- entD (Enterobactin synthase component D): involved in, ISS
- entF: involved in, ISS
- entB (Enterobactin synthase component B): involved in, ISS

fatty acid elongation (biological process, GO:0030497)
- fabG (3-oxoacyl-[acyl-carrier-protein] reductase FabG): involved in, ISS
- fabI: involved in, ISS

glycerol metabolic process (biological process, GO:0006071)
- glpK (Glycerol kinase): involved in, ISS

keto-3-deoxy-D-manno-octulosonic acid biosynthetic process (biological process, GO:0019294)
- gutQ (Arabinose 5-phosphate isomerase GutQ): involved in, ISS

lipopolysaccharide biosynthetic process (biological process, GO:0009103)
- rfbD (dTDP-4-dehydrorhamnose reductase): involved in, ISS
- rfbB (dTDP-glucose 4,6-dehydratase): involved in, ISS
- rfbC (dTDP-4-dehydrorhamnose 3,5-epimerase): involved in, ISS
- wecA: involved in, ISS

negative regulation of DNA-templated transcription (biological process, GO:0045892)
- rutR (HTH-type transcriptional regulator RutR): involved in, ISS

negative regulation of gene expression (biological process, GO:0010629)
- phoU (Phosphate-specific transport system accessory protein PhoU): involved in, ISS

negative regulation of phosphate metabolic process (biological process, GO:0045936)
- phoU: involved in, ISS

negative regulation of phosphate transmembrane transport (biological process, GO:2000186)
- phoU: involved in, ISS

negative regulation of protein secretion (biological process, GO:0050709)
- mxiC (Protein MxiC): involved in, IMP PMID:19017268

obsolete symbiont-mediated suppression of host TRAF-mediated signal transduction (biological process, GO:0039527)
- ORF169b: involved in, EXP PMID:22407319

pentose-phosphate shunt (biological process, GO:0006098)
- gnd (6-phosphogluconate dehydrogenase, decarboxylating): involved in, ISS

phosphoenolpyruvate-dependent sugar phosphotransferase system (biological process, GO:0009401)
- frwB (PTS system fructose-like EIIB component 2): involved in, ISS
- fryB (PTS system fructose-like EIIB component 1): involved in, ISS
- srlB (PTS system glucitol/sorbitol-specific EIIA component): involved in, ISS

polysaccharide biosynthetic process (biological process, GO:0000271)
- rfbD: involved in, ISS
- rfbB: involved in, ISS
- rfbC: involved in, ISS

positive regulation of DNA-templated transcription (biological process, GO:0045893)
- rutR: involved in, ISS

positive regulation of actin filament depolymerization (biological process, GO:0030836)
- ipaA (Invasin IpaA): involved in, IDA PMID:10545097

potassium ion transmembrane transport (biological process, GO:0071805)
- trkH (Trk system potassium uptake protein TrkH): involved in, ISS

proteasome-mediated ubiquitin-dependent protein catabolic process (biological process, GO:0043161)
- ipaH9.8 (E3 ubiquitin-protein ligase ipaH9.8): involved in, IDA (has input UniProtKB:Q9Y6K9) PMID:20010814

protein K27-linked ubiquitination (biological process, GO:0044314)
- ipaH9.8: involved in, IDA PMID:18005683

protein K48-linked ubiquitination (biological process, GO:0070936)
- ipaH9.8: involved in, IDA (has input UniProtKB:P32455) PMID:29144452

protein autophosphorylation (biological process, GO:0046777)
- ospG (Protein kinase OspG): involved in, IDA PMID:16162672

protein autoubiquitination (biological process, GO:0051865)
- ipaH4.5 (Probable E3 ubiquitin-protein ligase ipaH4.5): involved in, IDA PMID:23083102
- ipaH9.8: involved in, IDA PMID:23083102

protein homotetramerization (biological process, GO:0051289)
- arsH (NADPH-dependent FMN reductase ArsH): involved in, IDA PMID:17962405

protein polyubiquitination (biological process, GO:0000209)
- ipaH4.5: involved in, IDA PMID:23083102

symbiont-mediated cell-to-cell migration in host (biological process, GO:0106259)
- icsA (Outer membrane autotransporter IcsA): involved in, EXP PMID:18456802; involved in, EXP PMID:15694855

symbiont-mediated perturbation of host programmed cell death (biological process, GO:0052040)
- ospC3: involved in, IDA PMID:36624349

symbiont-mediated suppression of host NF-kappaB cascade (biological process, GO:0085034)
- ospZ (Cysteine S-methyltransferase OspZ): NOT involved in, IDA PMID:20485572; involved in, IDA PMID:20485572
- ipaH9.8: involved in, IDA PMID:20010814
- ipaH1.4 (E3 ubiquitin-protein ligase IpaH1.4): involved in, IDA PMID:35294289

symbiont-mediated suppression of host calcium-mediated signal transduction (biological process, GO:0075135)
- ospC3: involved in, IDA PMID:35568036
- ospC1 (Arginine ADP-riboxanase OspC1): involved in, IDA PMID:35568036

symbiont-mediated suppression of host defenses (biological process, GO:0044414)
- ipaH9.8: involved in, IDA PMID:29144452

symbiont-mediated suppression of host inflammatory response (biological process, GO:0052036)
- ipaH9.8: involved in, IDA PMID:20010814
- shiA (Uncharacterized protein): involved in, IMP PMID:16552062

symbiont-mediated suppression of host innate immune response (biological process, GO:0052170)
- ipaH4.5: involved in, IMP PMID:26700764
- ipaH9.8: involved in, IDA PMID:29144452; involved in, IDA PMID:29024643

symbiont-mediated suppression of host programmed cell death (biological process, GO:0052041)
- ospC3: involved in, IDA PMID:34671164; involved in, IDA PMID:36624349; involved in, IDA PMID:34409271
- ospC1: involved in, IDA PMID:32657447
- ipaH7.8: involved in, IDA PMID:36991122; involved in, IDA PMID:36991125; involved in, IDA PMID:36599845

symbiont-mediated suppression of host signal transduction pathway (biological process, GO:0052029)
- ospC3: involved in, IDA PMID:35568036
- ospC1: involved in, IDA PMID:35568036

symbiont-mediated suppression of host translation (biological process, GO:0039604)
- ipaH4.5: involved in, IDA PMID:23083102

trans, trans-farnesyl diphosphate biosynthetic process (biological process, GO:0045337)
- ispA (Geranyltranstransferase (Farnesyldiphosphate synthase)): involved in, IDA PMID:23493556

ubiquitin-dependent protein catabolic process (biological process, GO:0006511)
- ipaH4.5: involved in, IMP PMID:26700764
- ipaH9.8: involved in, IDA (part of symbiont-mediated suppression of host defenses) PMID:29144452
- ipaH7.8: involved in, IDA PMID:34022140

(2E,6E)-farnesyl diphosphate synthase activity (molecular function, GO:0004337)
- ispA: enables, IDA PMID:23493556

(4S)-4-hydroxy-2-oxoglutarate aldolase activity (molecular function, GO:0106009)
- S1926 (KHG/KDPG aldolase): enables, ISS

(R)-2-hydroxyglutarate (NAD+) dehydrogenase activity (molecular function, GO:0120568)
- serA (D-3-phosphoglycerate dehydrogenase): enables, ISS

1-phosphofructokinase activity (molecular function, GO:0008662)
- fruK (1-phosphofructokinase): enables, ISS

2,3-dihydroxybenzoate-serine ligase activity (molecular function, GO:0047527)
- entF: enables, ISS
- entB: enables, ISS

2-dehydro-3-deoxy-phosphogluconate aldolase activity (molecular function, GO:0008675)
- S1926: enables, ISS

2-dehydropantoate 2-reductase activity (molecular function, GO:0008677)
- panE (2-dehydropantoate 2-reductase): enables, ISS

2-iminobutanoate deaminase activity (molecular function, GO:0120242)
- yjgF (2-iminobutanoate/2-iminopropanoate deaminase): enables, ISS

23S rRNA pseudouridine(1911/1915/1917) synthase activity (molecular function, GO:0160140)
- rluD (Ribosomal large subunit pseudouridine synthase D): enables, ISS

23S rRNA pseudouridine(2604) synthase activity (molecular function, GO:0160138)
- rluF (Dual-specificity RNA pseudouridine synthase RluF): enables, ISS

23S rRNA pseudouridine(746) synthase activity (molecular function, GO:0160142)
- rluA (Dual-specificity RNA pseudouridine synthase RluA): enables, ISS

3-deoxy-manno-octulosonate-8-phosphatase activity (molecular function, GO:0019143)
- kdsC (3-deoxy-D-manno-octulosonate 8-phosphate phosphatase KdsC): enables, ISS

3-hydroxypropionate dehydrogenase (NADP+) activity (molecular function, GO:0035527)
- ydfG (NADP-dependent 3-hydroxy acid dehydrogenase YdfG): enables, ISS

3-oxoacyl-[acyl-carrier-protein] reductase (NADPH) activity (molecular function, GO:0004316)
- fabG: enables, ISS

3-oxoacyl-[acyl-carrier-protein] synthase activity (molecular function, GO:0004315)
- fabF (3-oxoacyl-[acyl-carrier-protein] synthase 2): enables, ISS

5'-3' DNA helicase activity (molecular function, GO:0043139)
- dnaB (Replicative DNA helicase DnaB): enables, ISS

ADP-riboxanase-[protein] activity (molecular function, GO:0140740)
- ospC3: enables, IDA (has input UniProtKB:P49662; part of symbiont-mediated suppression of host programmed cell death) PMID:36624349; enables, IDA (has input UniProtKB:P49662; part of symbiont-mediated suppression of host programmed cell death) PMID:37014865; enables, IDA PMID:35568036
- ospC2 (Arginine ADP-riboxanase OspC2): enables, IDA PMID:34671164; enables, EXP PMID:35338844
- ospC1: enables, IDA PMID:35568036; enables, IDA PMID:34671164; enables, EXP PMID:35338844
- ospC4 (Arginine ADP-riboxanase OspC4): enables, EXP PMID:35338844

AMP nucleosidase activity (molecular function, GO:0008714)
- ppnN (Pyrimidine/purine nucleotide 5'-monophosphate nucleosidase): enables, ISS

ATP hydrolysis activity (molecular function, GO:0016887)
- dnaC (Replicative helicase loader DnaC): enables, ISS
- dnaB: enables, ISS

ATP-dependent diacylglycerol kinase activity (molecular function, GO:0004143)
- dgkA (Diacylglycerol kinase): enables, ISS

ATPase-coupled polar amino acid-transporter activity (molecular function, GO:0015426)
- artP (Arginine transport ATP-binding protein ArtP): enables, ISS

D-glycero-beta-D-manno-heptose 1,7-bisphosphate 7-phosphatase activity (molecular function, GO:0034200)
- gmhB (D-glycero-beta-D-manno-heptose-1,7-bisphosphate 7-phosphatase): enables, ISS

FMN adenylyltransferase activity (molecular function, GO:0003919)
- ribF (Bifunctional riboflavin kinase/FMN adenylyltransferase): enables, ISS

FMN binding (molecular function, GO:0010181)
- arsH: enables, IDA PMID:17962405

FMN reductase (NADPH) activity (molecular function, GO:0052873)
- arsH: enables, IDA PMID:17962405

L-alanine:2-oxoglutarate transaminase activity (molecular function, GO:0004021)
- alaA: enables, ISS

NAD binding (molecular function, GO:0051287)
- udg (Putative UDP-glucose 6-dehydrogenase): enables, ISS
- gapA (Glyceraldehyde-3-phosphate dehydrogenase): enables, ISS

NADH dehydrogenase (quinone) (non-electrogenic) activity (molecular function, GO:0050136)
- chrR (Quinone reductase): enables, ISS

NADH-dependent peroxiredoxin activity (molecular function, GO:0102039)
- ahpC (Alkyl hydroperoxide reductase C): enables, ISS

NADP binding (molecular function, GO:0050661)
- fabG: enables, ISS

NADPH dehydrogenase (quinone) activity (molecular function, GO:0008753)
- chrR: enables, ISS

S-methyl-5-thioadenosine phosphorylase activity (molecular function, GO:0017061)
- pgeF (Peptidoglycan editing factor PgeF): enables, ISS

UDP-glucose 6-dehydrogenase activity (molecular function, GO:0003979)
- udg: enables, ISS

adenosine deaminase activity (molecular function, GO:0004000)
- pgeF: enables, ISS

aminoglycoside 3''-adenylyltransferase activity (molecular function, GO:0009012)
- aadA (Aminoglycoside (3'') (9) adenylyltransferase): enables, EXP PMID:3517903

arginine:ornithine antiporter activity (molecular function, GO:0043858)
- ydgI (Putative arginine/ornithine antiporter): enables, ISS

arsenate reductase (glutaredoxin) activity (molecular function, GO:0008794)
- arsC (Arsenate reductase): enables, ISS

aspartate ammonia-lyase activity (molecular function, GO:0008797)
- aspA (Aspartate ammonia-lyase): enables, ISS

azobenzene reductase (NADP+) activity (molecular function, GO:0050446)
- arsH: enables, IDA PMID:17962405

calmodulin binding (molecular function, GO:0005516)
- ospC3: enables, IDA (has input UniProtKB:P0DP23) PMID:36624349; enables, IDA (has input UniProtKB:P0DP23; has input UniProtKB:P0DP24; has input UniProtKB:P0DP25) PMID:35568036
- ospC1: enables, IDA (has input UniProtKB:P0DP23; has input UniProtKB:P0DP24; has input UniProtKB:P0DP25) PMID:35568036

chorismate mutase activity (molecular function, GO:0004106)
- pheA (Bifunctional chorismate mutase/prephenate dehydratase): enables, ISS

dTDP-4-dehydrorhamnose 3,5-epimerase activity (molecular function, GO:0008830)
- rfbC: enables, ISS

dTDP-4-dehydrorhamnose reductase activity (molecular function, GO:0008831)
- rfbD: enables, ISS

dTDP-glucose 4,6-dehydratase activity (molecular function, GO:0008460)
- rfbB: enables, ISS

diguanylate cyclase activity (molecular function, GO:0052621)
- dgcQ (Putative diguanylate cyclase DgcQ): enables, ISS

enoyl-[acyl-carrier-protein] reductase (NADH) activity (molecular function, GO:0004318)
- fabI: enables, ISS

fatty acyl-CoA hydrolase activity (molecular function, GO:0047617)
- yigI (Medium/long-chain acyl-CoA thioesterase YigI): enables, ISS

ferredoxin-NADP+ reductase activity (molecular function, GO:0004324)
- fpr (Flavodoxin/ferredoxin--NADP reductase): enables, ISS

fumarate hydratase activity (molecular function, GO:0004333)
- fumD (Fumarase D): enables, ISS
- fumE (Fumarase E): enables, ISS

glucose-1-phosphatase activity (molecular function, GO:0008877)
- yihX (Alpha-D-glucose-1-phosphate phosphatase YihX): enables, ISS

glucose-1-phosphate thymidylyltransferase activity (molecular function, GO:0008879)
- rffH (Glucose-1-phosphate thymidylyltransferase 2): enables, ISS
- rfbA (Glucose-1-phosphate thymidylyltransferase 1): enables, ISS

glutamine synthetase activity (molecular function, GO:0004356)
- glnA (Glutamine synthetase): enables, ISS

glyceraldehyde-3-phosphate dehydrogenase (NAD+) (phosphorylating) activity (molecular function, GO:0004365)
- gapA: enables, ISS

glycerol kinase activity (molecular function, GO:0004370)
- glpK: enables, ISS

guanine phosphoribosyltransferase activity (molecular function, GO:0052657)
- hpt (Hypoxanthine phosphoribosyltransferase): enables, ISS

holo-[acyl-carrier-protein] synthase activity (molecular function, GO:0008897)
- entD: enables, ISS

hypoxanthine phosphoribosyltransferase activity (molecular function, GO:0004422)
- hpt: enables, ISS

identical protein binding (molecular function, GO:0042802)
- ipaH9.8: enables, IPI with UniProtKB:Q8VSC3 PMID:20831869
- sctN (Type 3 secretion system ATPase): enables, IPI with UniProtKB:P0A1C1 PMID:30460850; enables, IPI with UniProtKB:P0A1C1 PMID:31162724
- sctF (Type 3 secretion system needle filament protein): enables, IPI with UniProtKB:P0A223 PMID:20543831; enables, IPI with UniProtKB:P0A223 PMID:22388746
- ipgC (Chaperone protein IpgC): enables, IPI with UniProtKB:P0A2U4 PMID:19478065
- stpA (DNA-binding protein StpA): enables, IPI with UniProtKB:P0ACG3 PMID:12787365
- hns (DNA-binding protein H-NS): enables, IPI with UniProtKB:P09120 PMID:12787365
- fabI: enables, ISS

inosinate nucleosidase activity (molecular function, GO:0047723)
- ppnN: enables, ISS

isochorismatase activity (molecular function, GO:0008908)
- entB: enables, ISS

kinase activity (molecular function, GO:0016301)
- ospG: enables, IDA PMID:16162672

long-chain fatty acyl-CoA hydrolase activity (molecular function, GO:0052816)
- yigI: enables, ISS

magnesium ion binding (molecular function, GO:0000287)
- gmhB: enables, ISS
- yigB: enables, ISS
- yidA: enables, ISS
- cof (HMP-PP phosphatase): enables, ISS
- wecA: enables, ISS
- entB: enables, ISS
- yihX: enables, ISS

manganese ion binding (molecular function, GO:0030145)
- wecA: enables, ISS
- yihX: enables, ISS

medium-chain fatty acyl-CoA hydrolase activity (molecular function, GO:0052815)
- yigI: enables, ISS

mercury (II) reductase (NADP+) activity (molecular function, GO:0016152)
- merA (Mercuric reductase): enables, ISS

methylenetetrahydrofolate reductase (NADH) activity (molecular function, GO:0106312)
- metF (5,10-methylenetetrahydrofolate reductase): enables, ISS

Organism: Shigella flexneri
